# forms

Organism: Homo sapiens
Source: Harmonizome dataset GeneRIF Biological Term Annotations
Set type: biological term
Association: gene-biological term associations from literature-supported statements describing functions of genes
Measurement: association by literature curation

Genes (1381):
MBD1 FGFR1 NCF4 NEWENTRY GJA1 TIMELESS APOL1 SP1 LGI1 MMACHC PRSS3 AGXT PGLYRP1 PTGS2 ASGR2 AMH PTRH2 NR2E3 CAMP TNFSF15 CGB3 CCL2 DOT1L TRPC6 PLAU
ERAP2 SLC20A2 AURKB KIR2DL2 AXIN1 ITPR1 PACRG SERPINI1 FLNC TXN AK1 F7 P2RX7 GNRH1 ITK APEX1 KDM3A AMER1 CETN2 RPTOR CDT1 FADD HMOX1 LILRB1 CYBB
FGF2 TF CYP17A1 PIK3CG SRXN1 LGI4 CHMP2B GP6 CD5 PTGES HSPB8 PHOX2A YY1 PABPC1 RARA CAPN1 GNRHR SCN2A SFTPB RAVER1 IRF1 PHYH CDK2 QSOX1 DACH1
CHD6 TRPV6 MIR142 MIR10A CD83 GJD2 WFIKKN1 CDK16 NEK8 IAPP DLG1 DCX FOXP3 RTCA MAPK8 ADRB3 NASP CHMP3 OXTR DERL2 FYN PPP1R15A TP73 CRYGD AFP
YPEL3 ZBTB17 FGFR3 NFATC2 ATP13A2 PRKCI LEPR TNFSF13B PML FNBP1L IGF1R SLCO1B3 IL19 UCHL3 PAPPA MICB IKBKG CYP2C19 PLEC RO60 SIGLEC8 MAPK1 VEGFA KAT2A SLC6A3
FOSB CYP4F8 MLH1 ATP2A2 CD40 RGN VPS4B CALY MEN1 S100A10 PLAUR MC1R C8A IFNLR1 MUC16 ACTN4 OPRK1 POLD3 PARK7 EDNRA CREB1 CTNNA1 YAP1 TSPAN8 HMG20B
ULBP2 ERBB4 MC2R DYSF TACSTD2 ADM CD34 NPC2 HLTF IRAK1 KCNN4 SERPINA3 STIM1 IRAK4 HLA-DQB1 DCK PTGER3 FBXW7 OTUD7B WNT3A EPM2A MIR125A HNRNPC TPR MMP19
OPTN RBL1 NNAT DNM1L TRPC3 SEPTIN7 MYOF CASQ2 SEPTIN9 SLC1A1 PSEN2 NEO1 PRDX4 TRPC4 LILRB2 SLC6A4 BCL6 TRAF2 CALR EPCAM SLC29A1 SKP2 DRD1 PECAM1 A2M
ADCYAP1 MAP2K1 MTOR MECP2 RGS4 MUC5AC IRF7 OSBPL1A ITGB3 F3 CD74 PPID SPP1 NOTCH3 EPHB4 RHEB DPYSL2 ATP7A TXNIP SUMO1 SMARCA5 TLE5 ANK2 NRG1 SKP1
RAC3 BAZ1B CYLD LTF BCL2 PEX1 LIN7C AGER ITGB2 FCMR PNKP ORM1 U2AF2 SOAT2 PTTG1 NTN1 RTN4 CCR7 CCNA2 GATA1 MAP3K11 TAB1 CENPT FUS VHL
ITGB4 GHRL PPP4R4 INSR MYH9 GNLY LRP1B PLA2G7 DEF6 MUC1 BIRC6 BST2 NPPB MTHFR HESX1 DNMT3A MNT TNFRSF1B ROGDI ELAVL1 SPTBN1 HM13 UFD1 IL20RB GALNS
MET NKX2-1 DIO1 CRYAB CDKN1A YWHAG ASPN RICTOR TBX5 NAXD OPRD1 VIP CEP55 PPP4C WNT10B MAP3K7 TBK1 PLXDC1 CAPRIN2 CCR5 IGES JUN EP300 ERCC5 MFRP
COL1A1 CMKLR1 ENDOG PRDM9 F10 BDNF CASP9 FCER2 CATSPER1 PRKACA BBS1 GSTT1 IMPDH1 UGT1A1 KLK5 GAPDHS LPP TGFBR3 MSTN TLR9 DNTTIP1 TP53AIP1 SCARB2 MIA2 ADAMTS13
ITGA2B BARD1 MSRB1 MYC PRSS8 PPARG ADGRV1 PFKP VIM DHX33 IL18BP RIPK1 CD4 KCNH2 SFTPC CD38 ADH4 PIP TRPV1 EPHA1 SDCBP IL37 IL16 ERLEC1 PRMT5
TP63 AIPL1 HEXIM1 HLA-DQA1 APC SMG5 ALOX15 ITSN1 CGAS SPAST PRPF8 MSH2 ATG4B TACC3 HBE1 ADAM8 KLK13 ANGPT1 PITX2 COL2A1 NOD1 MYH10 CYBA HAGH SFTPA1
SCGB2A2 CSF2RB RXRA RANBP1 ALPL NFYA TSHR NOL7 UBE2N LRRFIP1 LCP1 HVCN1 PYHIN1 CRP TBX1 DAXX NLGN3 MIR183 EIF4EBP1 NKX2-5 IL1RN STATH CAV1 CD69 FCGR2A
GLP1R TSPY1 PTX3 WFIKKN2 PITX1 MAOB BHMT MASP2 PPOX SCN1A CLIC1 BRCA1 FLT1 ANXA2 MKI67 FERMT2 ACAT1 PPARD KRAS BCL2L1 MPZ NDEL1 RNASE3 CDC37L1 CYTH2
IMPG1 ERBB3 TTN PODXL ATRX PTGER2 CD207 CNGB3 CRTAP IGF1 ZMPSTE24 MRPL13 CFD EDNRB DNM2 GSK3B COTL1 SGK1 GPC3 OPA1 JAZF1 TSG101 TNFSF12 TMBIM6 MAP3K12
ZIC2 PF4 SLCO1B1 F11 NUCLEOLIN ING4 UPF1 KLHL7 DDX46 CYP2C9 WARS1 GFAP KLK3 RAB5A SYVN1 FAN1 POLI CD46 ACTB TSNAX PNOC GABRG2 MTF1 RET PAWR
CD27 CCND3 SMYD3 GRM1 SOS1 NUCB1 PROCR TERC SCN5A GATA4 TNFSF18 MPP7 ALDH16A1 SERPINB7 ARSA CSTA ADRB2 ZEB1 KCNK1 TK1 SMC2 IL2 CFP RB1CC1 ZAP70
TTR STAT2 CDH2 DOCK1 CLTC VEGFC AMBP CUL3 KIR2DL3 KL MAP3K5 GSTM1 RUNX1 PDE8A UBL4A NT5E LMNA YWHAQ IGF2 NOS2 CPE TGFBR2 RUVBL2 SEL1L COQ2
EPAS1 PTPRM POLD4 CGN FOXL2 APOE VWA1 VPS4A PTN INS KAT5 NOX4 NPLOC4 TNFRSF11B NUP98 SNCB TPPP SEC16A ASAH1 ALKBH8 KDM1A MC3R RELA MB NECTIN1
BMPR2 COBL AHI1 POLG THAP1 PRG2 APTX MYO1C CDC73 RPLP2 ATF6 REST DMPK IFNB1 DISC1 KLRK1 PCNA FGFR2 ITGA6 ICAM1 LDLR RLN2 ZNF174 CCKBR PDCD6IP
CLN5 CCN3 BCAT2 IGHG2 SEMG1 C1QC IL2RA COL7A1 GCG REV1 PRKCA C9orf72 GNAQ TYK2 BAG3 RAB2A CHUK GORASP2 IL10RA CHRNA3 DNAJC2 SLC30A8 ELOVL4 FCER1A DRD4
LYST PRPH2 NCK2 FKBP1A GJC2 IRF8 GRIP1 VLDLR FBXO11 CCND2 BLVRA RASSF1 BRCA2 POT1 RB1 CYP21A2 HSPBP1 PRIM2 COASY NEDD4L S100A7A EPS15 SYNC SRPK1 CCNE1
ABL1 SLC12A1 COL25A1 DDX41 FKBP10 PRKCE GYPB DPY30 FASLG EIF2B2 TAFAZZIN INSIG2 CTBP1 TRAF3 AXIN2 BACE1 AZU1 UXS1 CFB HDAC3 MFAP2 IL12A STMN1 SNCA KPNA1
MUL1 TBP PTPN12 ABCB1 TERF2 SIVA1 PTCRA SREBF1 CCM2 TIMP2 PLCG1 MT-ATP6 PKM XIAP S100A4 DNASE1 TMPO FURIN FHL1 CREM ENTR1 TRAF3IP2 LHCGR CD44 DRD2
SOX9 NOTCH2 DPP9 RARS1 SCGB3A1 FXN SET CENPF CLDN1 LGALS1 KCNA5 NGF IDE SYNJ1 ABCC6 LY96 PEX5 SRR DNAJC6 PAX6 SUZ12 RAD17 WNT1 TLX3 ATOX1
SORBS3 TPP1 CISD1 LYZ SMOX AR RAB28 ROCK1 FHIT TP53 ITM2B CLASP1 CPB2 DYNLL1 TNFRSF4 ACKR3 KCNC3 MMP17 SMARCB1 EXT1 FSHR SRC ALDOA TRDN ADAM17
TAP2 PTPRC MTM1 SDC1 GPSM2 SH3KBP1 EIF2B5 MSX1 RPGRIP1 CORO1A DPP6 PEX26 PLAAT3 SCOC FEZ1 HDAC1 ATP7B GDF15 KCNE5 MYOC CDKN2A DNAJB1 IL23R APOBEC3G CXCR3
OXSR1 SKA1 GPHN CDON FAS ELOC REG3A EFNA2 ORM2 AQP4 F12 SEMA3F IFNG PRKN ACTA1 SOD1 SUOX UBE2D2 TRPS1 H2AC21 IL20 DLG4 PIN1 BGLAP KIR2DS2
CRYAA CSK ZFAND2B VSNL1 TFRC RAG1 KDR PDGFRA MMS19 APOH HOXA9 DGKA TEK DFFB SPTA1 NLRP1 NOTCH1 PMP22 SLC6A1 ENO1 ACSL6 ESR2 PKHD1 VCAN RAD51
BRF1 CCNT1 UBE2V2 SMG7 CHRNA5 SCO2 GAA APOC2 GZMB ABCB9 STAT5A PRKDC PSMB4 AKT1 WNT4 FHOD1 HBG2 SIRPG EXOSC5 APLN VCL IL12RB2 DCLRE1B CCL4 SFTPA2
DAPK1 TSN ASB9 TLL1 KIF21A STUB1 PRKCZ CDK9 TNF PDCD10 RUVBL1 CCNB1 ANGPT2 PTBP1 VDR BSG HLA-DRB1 EPOR HPX PSENEN INHBA MEFV VEGFD ULK1 GNPTAB
PLK1 PKD2 SNAI1 TP53BP1 HLA-G CCKAR NEFH RACGAP1 SETDB1 IFNL1 WEE1 SORD PLA2G1B CXCL11 STAT3 LRAT CASP6 PAK1 ACE ASB10 S100A9 DEDD2 PALLD NLRP3 POMC
WDR36 NPM1 PDGFRB PTK2B RAC1 HECW1 DLC1 RAD52 ASB2 FERMT1 HLA-DMB INIP RNF8 VRK2 SRY SIAH2 NRAS ARRB2 CLCN1 IL17A SCG5 HMOX2 ABCA1 PTHLH CNR1
HLA-DMA CREBBP ARHGDIA CDCA2 COL4A4 G6PD ABCB11 XRCC3 RNLS TUBB4A PMEL LEP PRSS1 ARMS2 CXCR4 CD3E PTK2 DOHH SRSF2 PTPN14 CARD14 SEPTIN2 AQP2 ATR GRN
HRAS NOXA1 INHA IL4R MYD88 CD151 SOX18 ESR1 TARDBP PRTN3 CAD HMGCL PKD1 CD40LG CDC42 HHEX CENPE MIR182 SH2D1A CDA TOR1A CACNA1C HTRA3 TRPC1 MYCN
F9 F2 PRPF18 PTPN11 MTERF2 RASSF2 LRP5 CUL5 S100A8 B4GALT2 WNT2 AGTR1 ANXA5 PON2 CDKL5 NTNG1 ADD1 PDIA6 GTF2H5 MIR96 PARN TRPM8 VWF TNFRSF1A TNNC1
S100A5 NEIL1 HLA-B MIF IRF3 IL5RA GMNN HMG20A TGFBR1 EWSR1 CTLA4 MMP11 LIN9 IL36RN LPXN DNMT3B APH1A DEDD CFTR TACR1 GBF1 BIN1 GSAP SERPINE1 WT1
NAV1 ITPR3 TBXA2R TXNL4B RPGR FOXG1 CALCR NCR2 GRK5 ATMIN ABCB6 CXCL8 CLN3 SAMHD1 CHD4 BMP1 STX1A DYNC1H1 SHMT2 LRRK2 LTC4S ITPK1 DUSP12 IGFBP1 GRB2
CCN2 QRFP ITGAV HAMP BANF1 C4BPA PON1 ZMYND11 PLEKHO1 SERPINF1 MTERF1 BCL10 MAPK6 LAMTOR5 WASF2 EGFR IKBKB FN1 MAP2K4 XBP1 HSF1 NFKB1 HSD3B2 CSNK2B IL33
LLGL2 POLH CDK2AP1 IL1B FBXL3 FANCM HBG1 KRT8 NCF2 SLC1A2 STK26 TNFRSF14 CSF2RA ERRFI1 LACRT RHO STAT4 SNRNP70 NEUROG1 AHCY TFAP2A HOGA1 FLOT1 RAE1 MGMT
GNAS CDC25B TET2 DDX20 MCHR2 HSPD1 PRPF31 MMP2 TCF7L2 UCHL1 TMEM126A GSN CASP12 VEGFB ACO1 PINK1 GEMIN2 CLEC4M NCSTN NR3C1 MTARC1 ADIPOQ GBA1 GABRA2 IL6
PSIP1 ERBB2 NUP153 THRB CCND1 SATB2 ROBO3 ADRB1 KCNE1 PDCD1LG2 NTRK2 CHRNA4 RAB7A MAP1LC3A KIF23 GFER TAL1 MAPK3 CDC14A ADAMTS4 SORT1 NOX1 TNC MYH6 MXD1
GRK6 HSP90AA1 DLG5 ENTPD1 HSPB1 MTARC2 ATM ABI1 CGNL1 TSC1 SOD2 WDHD1 TWIST1 FGF1 PTGER1 NGB CALHM1 MYBL2 SCGB2A1 MMP1 TLR4 HLA-A TPSAB1 VCP VASP
CLDN7 DUT IL20RA IL18RAP GJB3 BAMBI MMP14 ELOB TGFB1 PRNP CHRNG DVL1 ALK IL15RA VASH1 EIF3F HGF CUL1 MFN2 TMPRSS6 PLAAT2 DIO2 NOD2 NES RP1
MYH14 PYCARD NHLRC1 YIPF4 PRF1 RIGI C8G ALOX5 KCNJ11 ANPEP KRT18 MPO PLG HSPA1A AGT CSNK2A1 TGM2 LGI2 APOA2 IL12B EBF2 SLC5A7 MSH6 ITIH2 NFKBIA
SLBP NOX5 S100A12 KCNA3 IL2RB MCHR1 ANTXR1 KIR2DL4 MBL2 AIM2 F13A1 HSPG2 PMS1 RAD9A TNFAIP6 NXPH1 PMS2 SLC18A1 MAPK14 PRDX5 ARX HIF1A CALCA CIB1 CYSLTR1
MAG S1PR1 UNC5D TOP1 NCR3LG1 TRPV4 LMNB1 TNNI3K KLF6 DPP4 SERPINE2 TOPORS PRPF19 SGTA CXCL12 ABCC8 SRSF1 RHOA CLU FGFR4 H2AZ1 KMT2E RAB6A ALB EIF2B1
GTF2H4 CDH1 MARVELD2 ACHE FRMD7 HJV BCR PIK3CA TRPC5 NEDD4 PRAM1 MAOA STAT1 GYPC U2AF1 CASP8 CBL CST3 DSG1 GC ESRRG ADAM10 MICA FOXE1 PIK3R1
CFH MECOM SOCS6 NCR3 NOS1 NGFR VAMP4 USP6 IL7R STK39 CBY1 IL18 ATP1A2 ACTN1 PSEN1 IL23A ELN MDM4 GAD1 KCNJ5 PLA2G4A SORL1 FOXA2 ING1 MMP9
CPD PHB1 RTKN APOA1 GM2AP1 CYP1A2 PSD4 SERPINB9 CHI3L1 CD209 BIRC5 SETMAR APP GLUD1 CALCOCO2 CYP1A1 DHX9 UBE2D1 B4GALNT2 MAPT RANBP2 NCF1 MDM2 BAX SELENBP1
RAB8A CHD3 GSTP1 SLC6A2 NR5A1 C3 TRIO CFI KIT APOA5 CD81 CENPW NIPA1 TRAPPC2 CLIC2 FBN1 HNRNPA1 IL7 RNF216 EPHB2 GJB2 PTGER4 APH1B HES1 CTSC
KIF5A STX12 PRC1 PTH1R F2R PDE4D NANOG CASR LRP1 NPHS1 SLC25A13 DNMT1 PAH CDKN1B IRS1 CYP2A6 CD274 CTNNBL1 SPG11 ORAI1 DIO3 TNFSF13 SLC4A1 CTNNB1 LGALS3
KRIT1 LIN7A CASP3 TSC2 CHEK1 HPRT1
